GO term: RNA fragment catabolic process
Species: Rattus norvegicus
Database: Gene Ontology annotations
Description: The chemical reactions and pathways resulting in the breakdown of a fragment of RNA, such as excised introns or sequences removed from ribosomal RNA during processing.
Identifier: GO:0000292
Synonyms: RNA fragment breakdown; RNA fragment catabolism; RNA fragment degradation
Parent terms: is a RNA catabolic process
Aspect: biological process
Evidence codes: ISO sequence orthology

Genes annotated directly (1):
- Dbr1 (debranching RNA lariats 1): involved in, ISO
